Disease: hypomyelinating leukodystrophy 23
Species: Rattus norvegicus
Database: Alliance of Genome Resources disease annotations
Description: A hypomyelinating leukodystrophy characterized by ataxia, deafness, liver dysfunction, and dilated cardiomyopathy that has material basis in homozygous mutation in the RNF220 gene on chromosome 1p34. This disease results in death in the first or second decade of life.
Identifier: DOID:0070397
Synonyms: HLD23; Hypomyelinating Leukodystrophy 23 with Ataxia, Deafness, Liver Dysfunction, and Dilated Cardiomyopathy
Parent terms: is a autosomal recessive disease; is a hypomyelinating leukodystrophy
Evidence codes: IEA electronic annotation

Associated genes (1):
- Rnf220 (ring finger protein 220): implicated via orthology, IEA based on RNF220 (Hsa), Rnf220 (Dme)
